# Semliki Forest virus E2 protein

Organism: Homo sapiens
Source: Enrichr library Virus-Host PPI P-HIPSTer 2020
Set type: human proteins that interact, or are predicted to interact, with a virus or viral protein
Resource: http://phipster.org/

Genes (11):
TRIB3, CDK2, SFN, YWHAH, YWHAE, YWHAG, YWHAZ, YWHAB, CSNK2A1, YWHAQ, GRB2
